GO term: regulatory ncRNA-mediated heterochromatin formation
Species: Dictyostelium discoideum
Database: Gene Ontology annotations
Description: A heterochromatin formation-based gene silencing process mediated by a regulatory non-coding RNA molecule that occur before the beginning of trancription.
Identifier: GO:0031048
Synonyms: ncRNA-mediated heterochromatin formation; RNA interference-like chromatin silencing; RNA-dependent heterochromatin formation; RNA-mediated chromatin silencing; RNA-mediated transcriptional silencing; RNAi-directed chromatin silencing
Parent terms: is a regulatory ncRNA-mediated gene silencing; is a heterochromatin formation
Child terms with annotated genes: siRNA-mediated heterochromatin formation (1)
Aspect: biological process
Evidence codes: IBA biological aspect of ancestor

Genes annotated directly: involved in, IBA (5):
DDB_G0273237, DDB_G0273673, DDB_G0274483, DDB_G0278761, DDB_G0283719

Further genes annotated to more specific terms (1):
- DDB_G0284153 (hypothetical protein)
